Organism: Danio rerio
Source: Gene Ontology annotations
Aspect: molecular function
Evidence codes: IBA biological aspect of ancestor; IEA electronic annotation; ISS sequence or structural similarity

Genes annotated directly (3):
- taf1b (TATA box binding protein (Tbp)-associated factor, RNA polymerase I, B): enables, IEA; ISS; IBA
- taf1c (TATA-box binding protein associated factor, RNA polymerase I subunit C): enables, IBA
- ubtf (upstream binding transcription factor): enables, IBA

GO term: RNA polymerase I core promoter sequence-specific DNA binding
Binding to a regulatory region composed of the transcription start site and binding sites for transcription factors of the RNA polymerase I transcription machinery. This site is often referred to as the CORE element. In mammalian cells, the CORE element functions in conjunction with the Upstream Control Element (UCE), while in fungi, protozoa, and plants, the CORE element functions without a UCE.
Identifier: GO:0001164
Synonyms: RNA polymerase I CORE element sequence-specific DNA binding
Parent terms: is a core promoter sequence-specific DNA binding; is a RNA polymerase I transcription regulatory region sequence-specific DNA binding
